GO term: vitamin K metabolic process
Species: Xenopus tropicalis
Database: Gene Ontology annotations
Description: The chemical reactions and pathways involving any of the forms of vitamin K, quinone-derived vitamins which are involved in the synthesis of blood-clotting factors in mammals. Vitamin K substances share a methylated naphthoquinone ring structure and vary in the aliphatic side chains attached to the molecule.
Identifier: GO:0042373
Synonyms: vitamin K metabolism
Parent terms: is a ketone metabolic process
Child terms with annotated genes: vitamin K biosynthetic process (1)
Aspect: biological process
Evidence codes: IBA biological aspect of ancestor; IEA electronic annotation; ISS sequence or structural similarity

Genes annotated directly (5):
- aifm2 (AIF family member 2): acts upstream of or within, ISS
- ggcx (gamma-glutamyl carboxylase): involved in, IBA
- nqo1 (NAD(P)H dehydrogenase, quinone 1): acts upstream of or within, IEA
- vkorc1 (vitamin K epoxide reductase complex, subunit 1): acts upstream of or within, IEA | involved in, IBA
- vkorc1l1 (vitamin K epoxide reductase complex subunit 1 like 1): acts upstream of or within, IEA | involved in, IBA

Further genes annotated to more specific terms (1):
ubiad1
